Ahr Signal Transduction Pathway
Mus musculus, PathWhiz, Enrichment Map gene sets

Identifier: PW064763
Note: members projected from human orthologs

Genes (3):
- Hsp90aa1 (heat shock protein 90, alpha (cytosolic), class A member 1)
- Arnt (aryl hydrocarbon receptor nuclear translocator)
- Ahr (aryl-hydrocarbon receptor)
